# Mesothelioma

Organism: Homo sapiens
Source: Harmonizome dataset HuGE Navigator Gene-Phenotype Associations
Set type: phenotype
Association: gene-phenotype associations by automated GWAS curation
Measurement: genetic association by text-mining

Genes (58):
ABCG2, ABO, ADAMTS2, ADH1B, ALDH2, BAP1, BIRC5, BRAF, CEP350, COMT, CRTAM, CYP1A1, CYP1A2, CYP1B1, CYP2A6, CYP2C18, CYP2C19, CYP2E1, EGFR, EPHX1, ERCC1, ERCC2, ETV1, GSTA2, GSTA4,
GSTM1, GSTM3, GSTP1, GSTT1, GSTT2, HMOX1, KRAS, MGMT, MMP14, MSLN, MTHFR, NAT1, NAT2, NBN, NF2, OGG1, PDGFRB, PIK3CA, PVT1, RAD51, RASGRF2, REV1, REV3L, SDK1, SLC7A14,
SOD2, TCN2, TERT, TGFB1, THRB, TP53, XRCC1, XRCC3
